coenzyme A binding
Xenopus laevis, Gene Ontology annotations

Binding to coenzyme A, 3'-phosphoadenosine-(5')diphospho(4')pantatheine, an acyl carrier in many acylation and acyl-transfer reactions in which the intermediate is a thiol ester.

Identifier: GO:0120225
Synonyms: CoA binding
Parent terms: is a anion binding; is a nucleoside phosphate binding; is a heterocyclic compound binding; is a sulfur compound binding
Aspect: molecular function
Evidence codes: ISS sequence or structural similarity

Genes annotated directly (1):
- tmem120a.L (transmembrane protein 120A L homeolog): enables, ISS
